HEY1 (hes related family bHLH transcription factor with YRPW motif 1) (part 2 of 4)
Homo sapiens, TFLink, small- and large-scale evidence

Targets, continued:
EFHC2, EFHD1, EFHD2, EFL1, EFNA1, EFNA2, EFNA3, EFNA4, EFNB1, EFNB2, EFR3A, EFR3B, EFTUD2, EGF, EGFL7, EGFR, EGLN1, EGLN2, EGLN3, EGR1, EGR2, EGR3, EHBP1, EHBP1L1, EHD1,
EHD2, EHD3, EHD4, EHHADH, EHMT1, EHMT2, EI24, EID1, EID2B, EIF1, EIF1AD, EIF1AX, EIF1AY, EIF1B, EIF2A, EIF2AK1, EIF2AK2, EIF2AK3, EIF2AK4, EIF2B1, EIF2B2, EIF2B3, EIF2B4, EIF2B5, EIF2D,
EIF2S1, EIF2S2, EIF2S3, EIF3A, EIF3B, EIF3D, EIF3E, EIF3F, EIF3G, EIF3H, EIF3I, EIF3J, EIF3K, EIF3L, EIF3M, EIF4A1, EIF4A2, EIF4A3, EIF4B, EIF4E, EIF4E2, EIF4EBP1, EIF4EBP2, EIF4EBP3, EIF4ENIF1,
EIF4G1, EIF4G2, EIF4G3, EIF4H, EIF5, EIF5A, EIF5A2, EIF5B, EIF6, EIPR1, ELAC1, ELAC2, ELAPOR2, ELAVL1, ELF1, ELF2, ELF3, ELF4, ELK1, ELK3, ELK4, ELL, ELL2, ELL3, ELMO1,
ELMO2, ELMOD2, ELMOD3, ELOA, ELOB, ELOC, ELOF1, ELOVL1, ELOVL2, ELOVL3, ELOVL5, ELOVL6, ELOVL7, ELP1, ELP2, ELP3, ELP4, ELP5, ELP6, EMC1, EMC10, EMC2, EMC3, EMC4, EMC6,
EMC7, EMC8, EMC9, EMD, EME1, EME2, EMG1, EMID1, EMILIN1, EMILIN2, EML1, EML2, EML3, EML4, EML5, EML6, EMP2, EMP3, EMSY, EMX1, ENAH, ENC1, ENDOD1, ENDOG, ENDOU,
ENDOV, ENGASE, ENKD1, ENKUR, ENO1, ENO2, ENO3, ENO4, ENOPH1, ENOSF1, ENOX2, ENPP1, ENPP2, ENPP3, ENSA, ENTPD2, ENTPD4, ENTPD5, ENTPD6, ENTPD7, ENTPD8, ENTR1, ENTREP3, ENY2, EOGT,
EOLA1, EOLA2, EP300, EP400, EP400P1, EPAS1, EPB41, EPB41L1, EPB41L2, EPB41L4B, EPB41L5, EPC1, EPC2, EPCAM, EPDR1, EPG5, EPHA1, EPHA2, EPHB4, EPHB6, EPHX1, EPHX2, EPM2A, EPM2AIP1, EPN1,
EPN2, EPO, EPOR, EPPK1, EPRS1, EPS15, EPS15L1, EPS8, EPS8L1, EPS8L2, EPS8L3, ERAL1, ERAP1, ERAP2, ERBB2, ERBB3, ERBIN, ERC1, ERCC1, ERCC2, ERCC3, ERCC4, ERCC5, ERCC6, ERCC6L,
ERCC6L2, ERCC8, EREG, ERF, ERFE, ERG28, ERGIC1, ERGIC2, ERGIC3, ERH, ERI1, ERI2, ERI3, ERICH1, ERICH4, ERICH6, ERLEC1, ERLIN1, ERLIN2, ERLN, ERMAP, ERMARD, ERMP1, ERN1, ERN2,
ERO1A, ERO1B, ERP29, ERP44, ERRFI1, ERV3-1, ERVK3-1, ESAM, ESCO1, ESCO2, ESD, ESF1, ESPL1, ESPN, ESPNL, ESR2, ESRP2, ESRRA, ESS2, ESYT1, ESYT2, ESYT3, ETAA1, ETF1, ETFA,
ETFB, ETFBKMT, ETFDH, ETFRF1, ETHE1, ETNK1, ETNK2, ETNPPL, ETS1, ETS2, ETV1, ETV2, ETV3, ETV4, ETV5, ETV6, EVA1A, EVA1B, EVA1C, EVC, EVI5, EVI5L, EVL, EVPL, EWSR1,
EXD1, EXD2, EXD3, EXO1, EXO5, EXOC1, EXOC1L, EXOC2, EXOC3, EXOC3L2, EXOC3L4, EXOC4, EXOC5, EXOC6, EXOC6B, EXOC7, EXOC8, EXOG, EXOSC1, EXOSC10, EXOSC2, EXOSC3, EXOSC4, EXOSC5, EXOSC6,
EXOSC7, EXOSC8, EXOSC9, EXPH5, EXT1, EXT2, EXTL1, EXTL2, EXTL3, EYA3, EYS, EZH1, EZH2, EZR, F10, F11, F11R, F12, F2, F2R, F2RL1, F2RL3, F3, F7, F8,
FA2H, FAABTP, FAAH, FAAP100, FAAP20, FAAP24, FABP1, FABP3, FABP5, FADD, FADS1, FADS2, FADS3, FAF1, FAF2, FAH, FAHD1, FAHD2A, FAHD2B, FAIM, FAM107B, FAM110A, FAM111A, FAM111B, FAM114A1,
FAM114A2, FAM117A, FAM117B, FAM120A, FAM120AOS, FAM120B, FAM120C, FAM124B, FAM131A, FAM131C, FAM133B, FAM135A, FAM13A, FAM13B, FAM149B1, FAM151A, FAM151B, FAM156A, FAM161A, FAM161B, FAM162A, FAM168A, FAM168B, FAM169A, FAM171A1,
FAM171A2, FAM174A, FAM174B, FAM174C, FAM177A1, FAM178B, FAM182B, FAM184A, FAM185A, FAM186A, FAM187A, FAM193A, FAM193B, FAM199X, FAM204A, FAM20A, FAM20B, FAM20C, FAM216A, FAM217B, FAM218A, FAM219A, FAM219B, FAM220A, FAM221B,
FAM222A, FAM222B, FAM227A, FAM227B, FAM228A, FAM228B, FAM229B, FAM234A, FAM234B, FAM241A, FAM241B, FAM24B, FAM32A, FAM3A, FAM3B, FAM3C, FAM43A, FAM43B, FAM47E, FAM50A, FAM53A, FAM53B, FAM53C, FAM76A, FAM76B,
FAM78A, FAM78B, FAM81A, FAM81B, FAM86B1, FAM86C1P, FAM89A, FAM8A1, FAM90A1, FAM91A1, FAM9B, FAN1, FANCA, FANCB, FANCC, FANCD2, FANCE, FANCG, FANCI, FANCL, FANCM, FANK1, FAR1, FAR2, FARP1,
FARP2, FARS2, FARSA, FARSB, FAS, FASN, FASTK, FASTKD1, FASTKD2, FASTKD3, FASTKD4, FASTKD5, FAT1, FAU, FAXDC2, FBF1, FBH1, FBL, FBLIM1, FBLN1, FBLN5, FBLN7, FBN3, FBRS, FBRSL1,
FBXL12, FBXL13, FBXL14, FBXL16, FBXL17, FBXL18, FBXL19, FBXL2, FBXL20, FBXL3, FBXL4, FBXL5, FBXL6, FBXL8, FBXL9P, FBXO10, FBXO11, FBXO15, FBXO16, FBXO17, FBXO2, FBXO21, FBXO22, FBXO24, FBXO25,
FBXO27, FBXO28, FBXO3, FBXO30, FBXO31, FBXO32, FBXO33, FBXO34, FBXO36, FBXO38, FBXO4, FBXO41, FBXO42, FBXO43, FBXO44, FBXO45, FBXO46, FBXO48, FBXO5, FBXO6, FBXO7, FBXO8, FBXO9, FBXW11, FBXW2,
FBXW5, FBXW7, FBXW8, FBXW9, FCF1, FCGR2A, FCGRT, FCHO1, FCHO2, FCHSD1, FCHSD2, FCMR, FCRLA, FCRLB, FCSK, FDFT1, FDPS, FDX1, FDX2, FDXACB1, FDXR, FECH, FEM1A, FEM1B, FEM1C,
FEN1, FER, FERMT1, FERMT2, FERMT3, FERRY3, FES, FEZ1, FEZ2, FGA, FGB, FGD1, FGD3, FGD4, FGD6, FGF11, FGF13, FGF2, FGF22, FGF5, FGFBP3, FGFR1, FGFR1OP2, FGFR2, FGFR3,
FGFR4, FGFRL1, FGG, FGGY, FGL1, FH, FHIP1A, FHIP1B, FHIP2A, FHIP2B, FHIT, FHL2, FHL3, FHOD1, FIBP, FICD, FIG4, FIGN, FIGNL1, FILIP1L, FIP1L1, FIRRM, FIS1, FITM1, FITM2,
FIZ1, FKBP10, FKBP11, FKBP14, FKBP15, FKBP1A, FKBP1B, FKBP2, FKBP3, FKBP4, FKBP5, FKBP7, FKBP8, FKBP9, FKBPL, FKRP, FKTN, FLAD1, FLCN, FLII, FLNA, FLNB, FLNC, FLOT1, FLOT2,
FLRT3, FLT3LG, FLVCR1, FLVCR2, FLYWCH1, FLYWCH2, FMC1, FMN1, FMNL1, FMNL2, FMNL3, FMO4, FMO5, FMR1, FN1, FN3K, FN3KRP, FNBP1, FNBP1L, FNBP4, FNDC11, FNDC3A, FNDC3B, FNDC4, FNIP1,
FNIP2, FNTA, FNTB, FOCAD, FOLR1, FOS, FOSB, FOSL1, FOSL2, FOXA1, FOXA2, FOXA3, FOXC1, FOXD1, FOXD3, FOXJ2, FOXJ3, FOXK1, FOXK2, FOXL2, FOXL2NB, FOXM1, FOXN2, FOXN3, FOXO1,
FOXO3, FOXO4, FOXP1, FOXP4, FOXQ1, FOXRED1, FOXRED2, FPGS, FPGT, FRA10AC1, FRAS1, FRAT1, FRAT2, FREM1, FRG1, FRK, FRMD3, FRMD4A, FRMD4B, FRMD5, FRMD6, FRMD8, FRRS1, FRS2, FRS3,
FRY, FRYL, FRZB, FSAF1, FSBP, FSCN1, FSCN2, FSD1, FSD1L, FSIP1, FST, FSTL3, FSTL4, FTCD, FTCDNL1, FTH1, FTL, FTO, FTSJ1, FTSJ3, FUBP1, FUBP3, FUCA1, FUCA2, FUNDC1,
FUNDC2, FUOM, FURIN, FUS, FUT1, FUT2, FUT5, FUT6, FUT8, FUZ, FXN, FXR1, FXR2, FXYD1, FXYD2, FXYD5, FYB2, FYCO1, FYN, FYRD1, FYTTD1, FZD1, FZD3, FZD4, FZD5,
FZD6, FZD7, FZD8, FZD9, FZR1, G0S2, G2E3, G3BP1, G3BP2, G6PC1, G6PC2, G6PC3, G6PD, GAA, GAB1, GAB2, GAB3, GABARAP, GABARAPL1, GABARAPL2, GABBR1, GABPA, GABPB1, GABPB2, GABRB3,
GABRE, GABRQ, GAD1, GADD45A, GADD45B, GADD45G, GADD45GIP1, GAK, GAL, GAL3ST1, GAL3ST4, GALC, GALE, GALK1, GALK2, GALM, GALNS, GALNT1, GALNT10, GALNT11, GALNT12, GALNT2, GALNT4, GALNT6, GALNT7,
GALT, GAMT, GAN, GANAB, GANC, GAPDH, GAPVD1, GAR1, GAREM1, GAREM2, GARIN5A, GARNL3, GARRE1, GARS1, GART, GAS2, GAS2L1, GAS2L3, GAS7, GASK1B, GATA1, GATA2, GATA4, GATA5, GATA6,
GATAD1, GATAD2A, GATAD2B, GATB, GATC, GATD1, GATD3, GATD3B, GATM, GBA1, GBA2, GBF1, GBGT1, GBP2, GBX2, GCA, GCAT, GCC1, GCC2, GCDH, GCFC2, GCH1, GCHFR, GCK, GCKR,
GCLC, GCLM, GCM1, GCN1, GCNT1, GCNT2, GCNT3, GCSH, GDA, GDAP1, GDAP2, GDE1, GDF1, GDF11, GDF15, GDF5, GDF7, GDF9, GDI1, GDI2, GDPD1, GDPD3, GDPD5, GDPGP1, GEMIN2,
GEMIN4, GEMIN5, GEMIN6, GEMIN7, GEMIN8, GEN1, GET1, GET3, GET4, GFAP, GFER, GFI1, GFI1B, GFM1, GFM2, GFOD1, GFOD2, GFPT1, GFUS, GFY, GGA1, GGA2, GGA3, GGACT, GGCT,
GGCX, GGH, GGNBP2, GGPS1, GGT1, GGT6, GGT7, GHDC, GHITM, GHRL, GID4, GID8, GIGYF2, GIMAP2, GIN1, GINM1, GINS1, GINS2, GINS3, GINS4, GIPC1, GIPC2, GIPC3, GIPR, GIT1,
GIT2, GJB1, GJC2, GJC3, GJD3, GK, GK5, GKAP1, GLA, GLB1, GLB1L, GLB1L2, GLCCI1, GLCE, GLDC, GLE1, GLG1, GLI1, GLI4, GLIPR1, GLIPR1L2, GLIPR2, GLIS2, GLMN, GLMP,
GLO1, GLOD4, GLOD5, GLRA3, GLRX, GLRX2, GLRX3, GLRX5, GLS, GLS2, GLT8D1, GLT8D2, GLTP, GLTPD2, GLUD1, GLUD2, GLUL, GLYCTK, GLYR1, GM2A, GMCL1, GMDS, GMEB1, GMEB2, GMFB,
GMFG, GMIP, GMNN, GMPPA, GMPPB, GMPR, GMPR2, GMPS, GNA11, GNA12, GNA13, GNAI1, GNAI2, GNAI3, GNAL, GNAQ, GNAS, GNAT2, GNAZ, GNB1, GNB1L, GNB2, GNB4, GNB5, GNE,
GNG10, GNG4, GNG5, GNG7, GNGT1, GNL1, GNL2, GNL3, GNL3L, GNMT, GNPAT, GNPDA1, GNPDA2, GNPNAT1, GNPTAB, GNPTG, GNS, GOLGA1, GOLGA2, GOLGA3, GOLGA4, GOLGA5, GOLGA6L2, GOLGA7, GOLGA8A,
GOLGA8B, GOLGB1, GOLIM4, GOLM2, GOLPH3, GOLPH3L, GOLT1A, GOLT1B, GON4L, GON7, GOPC, GORAB, GORASP1, GORASP2, GOSR1, GOSR2, GOT1, GOT2, GP6, GPAA1, GPALPP1, GPAM, GPANK1, GPAT3, GPAT4,
GPATCH11, GPATCH2, GPATCH2L, GPATCH3, GPATCH4, GPATCH8, GPBP1, GPBP1L1, GPC2, GPC3, GPC6, GPCPD1, GPD1, GPD1L, GPD2, GPER1, GPHA2, GPHN, GPHRA, GPHRB, GPI, GPKOW, GPLD1, GPN1, GPN2,
GPN3, GPNMB, GPR107, GPR108, GPR137, GPR137C, GPR143, GPR146, GPR155, GPR157, GPR158, GPR160, GPR161, GPR162, GPR176, GPR180, GPR183, GPR19, GPR21, GPR3, GPR35, GPR39, GPR63, GPR68, GPR85,
GPRASP3, GPRC5C, GPRIN1, GPS1, GPS2, GPSM1, GPSM2, GPSM3, GPT, GPT2, GPX1, GPX2, GPX3, GPX4, GPX7, GRAMD1A, GRAMD2A, GRAMD2B, GRAMD4, GRAP2, GRB10, GRB14, GRB2, GRB7, GREB1,
GRHL1, GRHPR, GRIK5, GRINA, GRIPAP1, GRK2, GRK3, GRK4, GRK5, GRK6, GRM7, GRN, GRPEL1, GRPEL2, GRSF1, GRTP1, GRWD1, GSAP, GSDMA, GSDMD, GSDME, GSE1, GSK3A, GSK3B, GSKIP,
GSN, GSPT1, GSPT2, GSR, GSS, GSTA4, GSTA5, GSTCD, GSTK1, GSTM2, GSTM3, GSTM4, GSTO1, GSTP1, GSTZ1, GTF2A1, GTF2A2, GTF2B, GTF2E1, GTF2E2, GTF2F1, GTF2F2, GTF2H1, GTF2H2C, GTF2H3,
GTF2H4, GTF2H5, GTF2I, GTF2IRD1, GTF2IRD2, GTF2IRD2B, GTF3A, GTF3C1, GTF3C2, GTF3C3, GTF3C4, GTF3C5, GTF3C6, GTPBP1, GTPBP10, GTPBP2, GTPBP3, GTPBP4, GTPBP6, GTPBP8, GTSE1, GTSF1, GUCD1, GUF1, GUK1,
GULP1, GUSB, GVQW3, GXYLT1, GYG1, GYG2, GYPC, GYS1, GZF1, H1-10, H1-2, H1-3, H1-4, H1-5, H2AC1, H2AC11, H2AC12, H2AC14, H2AC18, H2AC20, H2AC21, H2AC25, H2AC4, H2AC6, H2AC7,
H2AJ, H2AX, H2AZ1, H2AZ2, H2BC1, H2BC11, H2BC12, H2BC13, H2BC14, H2BC15, H2BC17, H2BC18, H2BC21, H2BC26, H2BC3, H2BC4, H2BC5, H2BC9, H3-3A, H3C1, H3C15, H4C1, H6PD, HAAO, HABP4,
HACD1, HACD2, HACD3, HACE1, HACL1, HACL2, HADH, HADHA, HADHB, HAGH, HAGHL, HAMP, HAND2, HAP1, HAPSTR1, HARBI1, HARS1, HARS2, HAS3, HASPIN, HAT1, HAUS1, HAUS2, HAUS3, HAUS4,
HAUS5, HAUS6, HAUS7, HAUS8, HAVCR1, HAVCR2, HAX1, HBA1, HBD, HBE1, HBEGF, HBG2, HBP1, HBQ1, HBS1L, HCAR3, HCCS, HCFC1, HCFC1R1, HCFC2, HCLS1, HCN3, HDAC1, HDAC10, HDAC11,
HDAC2, HDAC3, HDAC4, HDAC5, HDAC6, HDAC7, HDAC8, HDDC2, HDDC3, HDGF, HDGFL2, HDGFL3, HDHD2, HDHD3, HDHD5, HDIP1, HDLBP, HEATR1, HEATR3, HEATR5A, HEATR5B, HEATR6, HEBP1, HEBP2, HECA,
HECTD1, HECTD2, HECTD3, HECTD4, HEG1, HELB, HELLS, HELQ, HELZ, HELZ2, HEMGN, HEMK1, HEMK2, HEPACAM, HEPACAM2, HEPH, HERC1, HERC3, HERC4, HERPUD1, HERPUD2, HES1, HES2, HES4, HES5,
HES6, HEXA, HEXB, HEXD, HEXIM1, HEXIM2, HEY1, HEY2, HEYL, HFM1, HGD, HGFAC, HGH1, HGS, HGSNAT, HHEX, HIBADH, HIBCH, HIC1, HIC2, HID1, HIF1A, HIF1AN, HIGD1A, HIGD2A,
HIGD2B, HIKESHI, HILPDA, HINFP, HINT1, HINT2, HINT3, HIP1, HIP1R, HIPK1, HIPK2, HIPK3, HIRA, HIRIP3, HIVEP1, HIVEP2, HIVEP3, HJURP, HJV, HK1, HK2, HKDC1, HLA-A, HLA-B, HLA-C,
HLA-DMA, HLA-F, HLCS, HLF, HLTF, HLX, HM13, HMBOX1, HMBS, HMCES, HMG20A, HMG20B, HMGA1, HMGA2, HMGB1, HMGB2, HMGB3, HMGCL, HMGCR, HMGCS1, HMGN1, HMGN2, HMGN3, HMGN4, HMGN5,
HMGXB3, HMGXB4, HMMR, HMOX1, HMOX2, HMX3, HNF1A, HNF1B, HNF4A, HNF4G, HNMT, HNRNPA0, HNRNPA1, HNRNPA2B1, HNRNPA3, HNRNPAB, HNRNPC, HNRNPD, HNRNPDL, HNRNPF, HNRNPH1, HNRNPH2, HNRNPH3, HNRNPK, HNRNPL,
HNRNPLL, HNRNPM, HNRNPR, HNRNPU, HNRNPUL1, HNRNPUL2, HNRNPUL2-BSCL2, HOGA1, HOMER1, HOMER2, HOMER3, HOMEZ, HOOK1, HOOK2, HOOK3, HOXA1, HOXA2, HOXA4, HOXA5, HOXA6, HOXB2, HOXB3, HOXB6, HOXB7, HOXB9,
HOXC6, HOXC9, HOXD1, HP, HP1BP3, HPCAL1, HPD, HPF1, HPGD, HPN, HPR, HPRT1, HPS1, HPS3, HPS4, HPS5, HPS6, HPX, HRAS, HRC, HRCT1, HRK, HROB, HS1BP3, HS2ST1,
HS3ST3A1, HS3ST3B1, HS3ST5, HS6ST1, HSBP1, HSBP1L1, HSCB, HSD11B1L, HSD11B2, HSD17B10, HSD17B11, HSD17B12, HSD17B14, HSD17B2, HSD17B4, HSD17B6, HSD17B7, HSD17B8, HSD3B7, HSDL1, HSDL2, HSF1, HSF2, HSF2BP, HSF4,
HSF5, HSH2D, HSP90AA1, HSP90AB1, HSP90B1, HSPA12A, HSPA13, HSPA14, HSPA1A, HSPA1B, HSPA1L, HSPA2, HSPA4, HSPA4L, HSPA5, HSPA6, HSPA8, HSPA9, HSPB1, HSPB6, HSPB9, HSPBAP1, HSPBP1, HSPD1, HSPE1,
HSPE1-MOB4, HSPG2, HSPH1, HTATIP2, HTATSF1, HTD2, HTR6, HTRA2, HTRA3, HTT, HUS1, HUWE1, HYAL1, HYAL2, HYAL3, HYCC1, HYCC2, HYI, HYKK, HYLS1, HYOU1, HYPK, IAH1, IARS1, IARS2,
IBA57, IBTK, ICA1, ICA1L, ICAM1, ICAM2, ICAM3, ICAM4, ICAM5, ICE1, ICE2, ICMT, ID1, ID2, ID3, ID4, IDE, IDH1, IDH2, IDH3A, IDH3B, IDH3G, IDI1, IDNK, IDS,
IDUA, IER2, IER3, IER3IP1, IER5, IER5L, IFFO1, IFFO2, IFI16, IFI27, IFI27L1, IFI27L2, IFI30, IFI35, IFI6, IFIH1, IFIT1, IFIT2, IFIT3, IFITM1, IFITM2, IFITM3, IFNAR1, IFNAR2, IFNGR1,
IFNGR2, IFNLR1, IFRD1, IFRD2, IFT122, IFT140, IFT172, IFT20, IFT22, IFT25, IFT27, IFT38, IFT46, IFT52, IFT54, IFT56, IFT57, IFT70A, IFT70B, IFT74, IFT80, IFT81, IFT88, IFTAP, IGBP1,
IGDCC3, IGDCC4, IGF1R, IGF2, IGF2BP1, IGF2BP2, IGF2BP3, IGF2R, IGFALS, IGFBP1, IGFBP3, IGFBP4, IGFBP6, IGFL4, IGFLR1, IGHMBP2, IGLV1-40, IGLV2-33, IGLV3-22, IGLV4-60, IGLV6-57, IGSF1, IGSF23, IGSF3, IGSF8,
IGSF9, IHH, IK, IKBIP, IKBKB, IKBKE, IKBKG, IKZF1, IKZF2, IKZF3, IKZF4, IKZF5, IL10RA, IL10RB, IL11RA, IL12A, IL12RB1, IL13RA1, IL15RA, IL17D, IL17RA, IL17RB, IL17RC, IL17RD, IL17RE,
IL18, IL18R1, IL1A, IL1R1, IL1R2, IL1RAP, IL1RN, IL20RB, IL21R, IL22RA1, IL23A, IL23R, IL27, IL27RA, IL32, IL34, IL40, IL4I1, IL4R, IL5, IL5RA, IL6R, IL6ST, IL7, ILF2,
ILF3, ILK, ILKAP, ILRUN, IMMP1L, IMMP2L, IMMT, IMP3, IMP4, IMPA1, IMPA2, IMPACT, IMPDH1, IMPDH2, INAFM1, INAVA, INCA1, INCENP, INF2, ING1, ING2, ING3, ING4, ING5, INHA,
INHBC, INHBE, INIP, INKA1, INKA2, INO80, INO80B, INO80B-WBP1, INO80C, INO80D, INO80E, INPP4A, INPP5A, INPP5B, INPP5D, INPP5E, INPP5F, INPP5J, INPP5K, INPPL1, INSIG1, INSIG2, INSR, INTS1, INTS10,
INTS11, INTS12, INTS13, INTS14, INTS15, INTS2, INTS3, INTS4, INTS5, INTS6, INTS6L, INTS7, INTS8, INTS9, INTU, INVS, IP6K1, IP6K2, IPMK, IPO11, IPO13, IPO4, IPO5, IPO7, IPO8,
IPO9, IPPK, IQANK1, IQCB1, IQCC, IQCH, IQCK, IQCN, IQGAP1, IQGAP2, IQGAP3, IQSEC1, IQSEC2, IQUB, IRAG2, IRAK1, IRAK1BP1, IRAK2, IRAK4, IREB2, IRF1, IRF2, IRF2BP1, IRF2BP2, IRF2BPL,
IRF3, IRF6, IRF7, IRF9, IRGQ, IRS1, IRS2, IRX3, IRX4, IRX5, ISCA1, ISCA2, ISCU, ISG15, ISG20, ISG20L2, ISL2, ISLR2, ISM1, ISM2, ISOC1, ISOC2, IST1, ISX, ISY1,
ISYNA1, ITCH, ITFG1, ITFG2, ITGA1, ITGA2, ITGA2B, ITGA5, ITGA6, ITGA7, ITGAE, ITGAL, ITGAV, ITGAX, ITGB1, ITGB1BP1, ITGB1BP2, ITGB2, ITGB3BP, ITGB4, ITGB5, ITGB7, ITGB8, ITIH1, ITIH2,
ITIH3, ITIH5, ITK, ITM2A, ITM2B, ITM2C, ITPA, ITPK1, ITPKA, ITPKC, ITPR1, ITPR2, ITPR3, ITPRID2, ITPRIP, ITPRIPL1, ITPRIPL2, ITSN1, ITSN2, IVD, IVNS1ABP, IWS1, IZUMO4, JADE1, JADE2,
JADE3, JAG1, JAG2, JAGN1, JAK1, JAK2, JAK3, JAKMIP1, JAM3, JAML, JARID2, JDP2, JKAMP, JMJD1C, JMJD4, JMJD6, JMJD7, JMJD8, JMY, JOSD1, JOSD2, JPT1, JPT2, JRK, JRKL,
JSRP1, JTB, JUN, JUNB, JUND, JUP, KAAG1, KALRN, KANK1, KANK2, KANK3, KANK4, KANSL1, KANSL1L, KANSL2, KANSL3, KANTR, KARS1, KASH5, KAT14, KAT2A, KAT2B, KAT5, KAT6A, KAT6B,
KAT7, KAT8, KATNA1, KATNAL1, KATNAL2, KATNB1, KATNBL1, KATNIP, KAZALD1, KAZN, KBTBD13, KBTBD2, KBTBD3, KBTBD4, KBTBD6, KBTBD8, KCMF1, KCNAB2, KCNC3, KCNC4, KCNE3, KCNG1, KCNG3, KCNH2, KCNH5,
KCNIP3, KCNJ10, KCNJ4, KCNJ8, KCNK1, KCNK5, KCNMB3, KCNMB4, KCNN2, KCNN4, KCNQ4, KCNQ5, KCNS3, KCTD10, KCTD11, KCTD12, KCTD13, KCTD14, KCTD15, KCTD16, KCTD17, KCTD18, KCTD19, KCTD2, KCTD20,
KCTD21, KCTD3, KCTD5, KCTD6, KCTD7, KCTD9, KDELR1, KDELR2, KDELR3, KDF1, KDM1A, KDM1B, KDM2A, KDM2B, KDM3A, KDM4A, KDM4B, KDM4C, KDM4D, KDM5A, KDM5B, KDM5C, KDM5D, KDM6A, KDM6B,
KDM7A, KDM8, KDR, KDSR, KEAP1, KEL, KGD4, KHDC1, KHDC4, KHDRBS1, KHDRBS3, KHK, KHNYN, KHSRP, KIAA0040, KIAA0232, KIAA0319L, KIAA0513, KIAA0586, KIAA0753, KIAA0825, KIAA0930, KIAA1143, KIAA1191, KIAA1217,
KIAA1328, KIAA1549, KIAA1586, KIAA1671, KIAA1958, KIAA2013, KICS2, KIDINS220, KIF11, KIF12, KIF13A, KIF13B, KIF14, KIF15, KIF16B, KIF18A, KIF18B, KIF1B, KIF1C, KIF20A, KIF20B, KIF21A, KIF21B, KIF22, KIF23,
KIF26A, KIF27, KIF2A, KIF2C, KIF3A, KIF3B, KIF3C, KIF4A, KIF5A, KIF5B, KIF6, KIF7, KIF9, KIFAP3, KIFBP, KIFC1, KIFC2, KIFC3, KIN, KISS1R, KITLG, KIZ, KLB, KLC1, KLC2,
KLC3, KLC4, KLF1, KLF10, KLF11, KLF13, KLF15, KLF16, KLF2, KLF3, KLF4, KLF5, KLF6, KLF7, KLHDC1, KLHDC10, KLHDC2, KLHDC3, KLHDC4, KLHDC7A, KLHDC8B, KLHDC9, KLHL11, KLHL12, KLHL13,
KLHL17, KLHL18, KLHL2, KLHL20, KLHL21, KLHL22, KLHL23, KLHL24, KLHL25, KLHL26, KLHL27, KLHL28, KLHL32, KLHL36, KLHL38, KLHL42, KLHL5, KLHL6, KLHL7, KLHL8, KLHL9, KLK1, KLK13, KLK2, KLK8,
KLLN, KLRG1, KMO, KMT2A, KMT2B, KMT2C, KMT2D, KMT2E, KMT5A, KMT5B, KMT5C, KNG1, KNL1, KNOP1, KNSTRN, KNTC1, KPNA1, KPNA2, KPNA3, KPNA4, KPNA5, KPNA6, KPNA7, KPNB1, KPTN,
KRABD2, KRABD3, KRABD4, KRABD5, KRAS, KRCC1, KREMEN1, KREMEN2, KRI1, KRIT1, KRR1, KRT10, KRT10-AS1, KRT15, KRT18, KRT19, KRT23, KRT32, KRT8, KRTAP3-1, KRTAP5-7, KRTCAP2, KRTCAP3, KSR1, KTI12,
KTN1, KXD1, KYAT1, KYAT3, KYNU, L2HGDH, L3HYPDH, L3MBTL1, L3MBTL2, L3MBTL3, L3MBTL4, LACC1, LACTB, LACTB2, LACTBL1, LAD1, LAGE3, LAIR1, LAMA2, LAMA3, LAMA5, LAMB1, LAMB2, LAMB3, LAMC1,
LAMP1, LAMP2, LAMP3, LAMTOR1, LAMTOR2, LAMTOR3, LAMTOR4, LAMTOR5, LANCL1, LANCL2, LAP3, LAPTM4A, LAPTM4B, LARGE1, LARGE2, LARP1, LARP1B, LARP4, LARP4B, LARP6, LARP7, LARS1, LARS2, LAS1L, LASP1,
LATS1, LATS2, LBH, LBHD1, LBR, LBX2, LCA5, LCA5L, LCAT, LCK, LCLAT1, LCMT1, LCMT2, LCN12, LCN15, LCN2, LCOR, LCORL, LCP1, LCTL, LDAF1, LDAH, LDB1, LDHA, LDHB,
LDHD, LDLR, LDLRAD1, LDLRAD3, LDLRAD4, LDLRAP1, LEAP2, LEF1, LEKR1, LEMD1, LEMD2, LEMD3, LENG1, LENG8, LEO1, LEPR, LEPROT, LEPROTL1, LETM1, LETM2, LETMD1, LFNG, LGALS1, LGALS12, LGALS3,
LGALS3BP, LGALS8, LGALSL, LGMN, LGR4, LGR5, LHFPL2, LHPP, LHX6, LIAS, LIAT1, LIFR, LIG1, LIG3, LIG4, LILRA1, LILRA2, LILRB3, LIM2, LIMA1, LIMD1, LIMD2, LIME1, LIMK1, LIMK2,
LIMS1, LIMS2, LIN28B, LIN37, LIN52, LIN54, LIN7A, LIN7B, LIN7C, LIN9, LINC02693, LINC03040, LINGO1, LINS1, LIPA, LIPC, LIPG, LIPH, LIPT1, LIPT2, LITAF, LITAFD, LIX1L, LLGL1, LLGL2,
LLPH, LMAN1, LMAN1L, LMAN2, LMAN2L, LMBR1, LMBR1L, LMBRD1, LMBRD2, LMCD1, LMF1, LMF2, LMLN, LMNA, LMNB1, LMNB2, LMNTD2, LMO2, LMO4, LMO7, LMOD1, LMTK1, LMTK2, LMTK3, LNP1,
LNPEP, LNPK, LNX1, LNX2, LOC102724159, LOC102724594, LOC441493, LOC730098, LONP1, LONP2, LONRF1, LONRF3, LOX, LOXL3, LOXL4, LPAR5, LPAR6, LPCAT1, LPCAT2, LPCAT3, LPCAT4, LPGAT1, LPIN1, LPIN2, LPIN3,
LPP, LPXN, LRATD1, LRATD2, LRBA, LRCH1, LRCH3, LRCH4, LRFN3, LRFN4, LRG1, LRIF1, LRIG1, LRIG2, LRIG3, LRMDA, LRP1, LRP10, LRP11, LRP12, LRP1B, LRP2BP, LRP3, LRP4, LRP5,
LRP5L, LRP6, LRPAP1, LRPPRC, LRR1, LRRC1, LRRC14, LRRC2, LRRC20, LRRC23, LRRC27, LRRC28, LRRC3, LRRC36, LRRC37A3, LRRC37B, LRRC40, LRRC41, LRRC42, LRRC45, LRRC46, LRRC47, LRRC49, LRRC56, LRRC57,
LRRC58, LRRC59, LRRC61, LRRC63, LRRC7, LRRC71, LRRC75B, LRRC8A, LRRC8B, LRRC8C, LRRC8D, LRRC8E, LRRC9, LRRCC1, LRRD1, LRRFIP1, LRRFIP2, LRRIQ3, LRRK1, LRRN4, LRSAM1, LRTOMT, LRWD1, LSG1, LSM1,
LSM10, LSM11, LSM12, LSM14A, LSM14B, LSM2, LSM4, LSM5, LSM6, LSM7, LSM8, LSMEM2, LSR, LSS, LTA4H, LTAP1, LTBP1, LTBP2, LTBP3, LTBP4, LTBR, LTK, LTN1, LTO1, LTV1,
LUC7L, LUC7L2, LUC7L3, LURAP1, LURAP1L, LUZP1, LY6E, LY6G5C, LYAR, LYL1, LYN, LYNX1, LYPD3, LYPD5, LYPD6, LYPLA1, LYPLA2, LYPLAL1, LYRM1, LYRM2, LYRM4, LYRM7, LYRM9, LYSET, LYSMD1,
LYSMD2, LYSMD3, LYSMD4, LYST, LYZ, LZIC, LZTFL1, LZTR1, LZTS1, LZTS2, LZTS3, M1AP, M6PR, MAB21L3, MAB21L4, MACC1, MACF1, MACIR, MACO1, MACROD1, MACROH2A1, MACROH2A2, MAD1L1, MAD2L1, MAD2L1BP,
MAD2L2, MADCAM1, MADD, MAEA, MAF, MAF1, MAFA, MAFB, MAFF, MAFG, MAFK, MAG, MAGEA1, MAGEA12, MAGEA8, MAGEB1, MAGEB2, MAGEC1, MAGEC2, MAGED1, MAGED2, MAGEE1, MAGEF1, MAGEH1, MAGI1,
MAGI2, MAGI3, MAGIX, MAGOH, MAGOHB, MAGT1, MAIP1, MAJIN, MAK, MAK16, MAL2, MALSU1, MALT1, MAMDC2, MAML1, MAML2, MAML3, MAMSTR, MAN1A1, MAN1A2, MAN1B1, MAN1C1, MAN2A1, MAN2A2, MAN2B1,
MAN2B2, MAN2C1, MANBA, MANBAL, MANEA, MANEAL, MANF, MANSC1, MAOA, MAOB, MAP1A, MAP1B, MAP1LC3A, MAP1LC3B, MAP1LC3B2, MAP1S, MAP2K1, MAP2K2, MAP2K3, MAP2K4, MAP2K5, MAP2K6, MAP2K7, MAP3K1, MAP3K10,
MAP3K11, MAP3K12, MAP3K13, MAP3K14, MAP3K15, MAP3K2, MAP3K20, MAP3K21, MAP3K3, MAP3K4, MAP3K5, MAP3K6, MAP3K7, MAP3K7CL, MAP3K8, MAP3K9, MAP4, MAP4K1, MAP4K2, MAP4K3, MAP4K4, MAP4K5, MAP7D1, MAP7D2, MAP7D3,
MAPDA, MAPK1, MAPK12, MAPK13, MAPK14, MAPK15, MAPK1IP1L, MAPK3, MAPK6, MAPK7, MAPK8, MAPK8IP3, MAPK9, MAPKAP1, MAPKAPK2, MAPKAPK3, MAPKAPK5, MAPKBP1, MAPRE2, MAPRE3, MAPT, MARCHF10, MARCHF2, MARCHF3, MARCHF5,
MARCHF6, MARCHF7, MARCHF8, MARCKS, MARF1, MARK2, MARK3, MARK4, MARS1, MARS2, MARVELD2, MARVELD3, MASP1, MASP2, MAST1, MAST2, MAST3, MAST4, MASTL, MAT1A, MAT2A, MAT2B, MATCAP1, MATCAP2, MATK,
MATN1, MATN3, MATR3, MAU2, MAVS, MAX, MAZ, MB21D2, MBD1, MBD2, MBD3, MBD3L1, MBD4, MBD5, MBD6, MBIP, MBLAC2, MBNL1, MBNL2, MBNL3, MBOAT1, MBOAT2, MBOAT4, MBOAT7, MBP,
MBTD1, MBTPS1, MBTPS2, MC1R, MCAM, MCAT, MCCC1, MCCC2, MCEE, MCF2L, MCF2L2, MCFD2, MCHR1, MCIDAS, MCL1, MCM10, MCM2, MCM3, MCM3AP, MCM4, MCM5, MCM6, MCM7, MCM8, MCM9,
MCMBP, MCMDC2, MCOLN1, MCPH1, MCRIP1, MCRIP2, MCRS1, MCTP2, MCTS1, MCU, MCUB, MCUR1, MDC1, MDGA1, MDH1, MDH1B, MDH2, MDK, MDM2, MDM4, MDN1, MDP1, ME1, ME2, MEA1,
MEAF6, MEAK7, MECOM, MECP2, MECR, MED1, MED10, MED11, MED12, MED13, MED13L, MED14, MED15, MED16, MED17, MED18, MED19, MED20, MED21, MED22, MED23, MED24, MED25, MED26, MED27,
MED28, MED29, MED30, MED31, MED4, MED6, MED7, MED8, MED9, MEF2A, MEF2B, MEF2C, MEF2D, MEGF8, MEGF9, MEI1, MEIG1, MEIOB, MEIS1, MEIS2, MEIS3, MELK, MELTF, MEMO1, MEN1,
MEP1A, MEPCE, MERTK, MESD, MEST, MET, METAP1, METAP1D, METAP2, METRN, METRNL, METTL1, METTL13, METTL14, METTL15, METTL16, METTL17, METTL18, METTL21A, METTL22, METTL23, METTL25, METTL25B, METTL26, METTL27,
METTL2A, METTL2B, METTL3, METTL4, METTL5, METTL6, METTL8, METTL9, MEX3A, MEX3B, MEX3C, MEX3D, MFAP3, MFAP3L, MFF, MFGE8, MFHAS1, MFN1, MFN2, MFNG, MFSD1, MFSD11, MFSD12, MFSD2A, MFSD2B,
MFSD6, MFSD8, MGA, MGAT1, MGAT2, MGAT4A, MGAT4B, MGAT5, MGME1, MGMT, MGRN1, MGST1, MGST2, MGST3, MIA, MIA-RAB4B, MIA2, MIA3, MIB1, MIB2, MICAL1, MICAL2, MICAL3, MICALL1, MICALL2,
MICB, MICOS10, MICOS10-NBL1, MICOS13, MICU1, MICU2, MICU3, MID1IP1, MIDEAS, MIDN, MIEF1, MIEF2, MIEN1, MIER1, MIER2, MIER3, MIF, MIF4GD, MIGA1, MIGA2, MIIP, MILR1, MIMS1, MIMS2, MINDY1,
MINDY2, MINDY3, MINDY4, MINK1, MINPP1, MIOS, MIOX, MIP, MIPEP, MIPOL1, MIR1915HG, MIR9-1HG, MIS12, MIS18A, MIS18BP1, MISFA, MISO1, MISP3, MITD1, MITF, MIX23, MIXL1, MKI67, MKKS, MKLN1,
MKNK1, MKNK2, MKRN1, MKRN2, MKRN3, MKS1, MLEC, MLF1, MLF2, MLH1, MLH3, MLKL, MLLT1, MLLT10, MLLT3, MLLT6, MLNR, MLST8, MLXIP, MLXIPL, MLYCD, MMAB, MMACHC, MMADHC, MMD,
MMP11, MMP14, MMP15, MMP17, MMP19, MMP24OS, MMRN2, MMS19, MMS22L, MMUT, MNAT1, MND1, MNDA, MNMIP1, MNS1, MNT, MNX1, MOAP1, MOB1A, MOB1B, MOB3A, MOB3C, MOB4, MOCOS, MOCS1,
MOCS2, MOCS3, MOGAT1, MOGAT2, MOGAT3, MOGS, MOK, MON1A, MON1B, MON2, MORC2, MORC3, MORC4, MORF4L1, MORF4L2, MORN1, MORN2, MORN4, MORN5, MOSMO, MOSPD1, MOSPD2, MOSPD3, MOV10, MOV10L1,
MPC1, MPC2, MPDU1, MPDZ, MPG, MPHOSPH10, MPHOSPH6, MPHOSPH8, MPHOSPH9, MPI, MPIG6B, MPLKIP, MPND, MPP1, MPP3, MPPE1, MPRIP, MPST, MPV17, MPV17L, MPV17L2, MPZ, MPZL1, MPZL2, MPZL3,
MR1, MRAP2, MRAS, MRE11, MREG, MRFAP1, MRFAP1L1, MRGBP, MRI1, MRM1, MRM2, MRM3, MRNIP, MRO, MROH1, MROH6, MROH8, MRPL1, MRPL10, MRPL11, MRPL12, MRPL13, MRPL14, MRPL15, MRPL16,
MRPL17, MRPL18, MRPL19, MRPL2, MRPL20, MRPL21, MRPL22, MRPL24, MRPL27, MRPL28, MRPL3, MRPL30, MRPL32, MRPL33, MRPL34, MRPL35, MRPL36, MRPL37, MRPL38, MRPL39, MRPL4, MRPL40, MRPL42, MRPL43, MRPL44,
MRPL45, MRPL46, MRPL47, MRPL48, MRPL49, MRPL50, MRPL51, MRPL52, MRPL53, MRPL54, MRPL55, MRPL57, MRPL58, MRPL9, MRPS10, MRPS11, MRPS12, MRPS14, MRPS15, MRPS16, MRPS17, MRPS18A, MRPS18B, MRPS18C, MRPS2,
MRPS21, MRPS22, MRPS23, MRPS24, MRPS25, MRPS26, MRPS27, MRPS28, MRPS30, MRPS31, MRPS33, MRPS34, MRPS35, MRPS5, MRPS6, MRPS7, MRPS9, MRRF, MRS2, MRTFA, MRTFB, MRTO4, MS4A13, MSANTD2, MSANTD3,
MSANTD4, MSH2, MSH3, MSH4, MSH5, MSH6, MSI2, MSL1, MSL2, MSL3, MSLN, MSMO1, MSMP, MSN, MSRA, MSRB1, MSRB2, MST1, MST1R, MSTO1, MSX1, MT-CO1, MT-CYB, MT-ND1, MT-ND2,
MT-ND5, MT1E, MT1F, MT1G, MT1X, MT2A, MTA1, MTA2, MTA3, MTAP, MTARC1, MTARC2, MTBP, MTCH1, MTCH2, MTCL1, MTCL2, MTCP1, MTDH, MTERF1, MTERF2, MTERF3, MTERF4, MTF1, MTF2,
MTFMT, MTFP1, MTFR1, MTFR1L, MTFR2, MTG1, MTG2, MTHFD1, MTHFD1L, MTHFD2, MTHFD2L, MTHFR, MTHFS, MTHFSD, MTIF2, MTIF3, MTLN, MTM1, MTMR1, MTMR10, MTMR11, MTMR12, MTMR14, MTMR2, MTMR3,
MTMR4, MTMR9, MTNAP1, MTO1, MTOR, MTPAP, MTPN, MTR, MTRES1, MTREX, MTRF1, MTRF1L, MTRFR, MTRR, MTSS1, MTSS2, MTTP, MTURN, MTUS1, MTX1, MTX2, MTX3, MUC1, MUC4, MUL1
